Organism: Mus musculus
Source: PathWhiz, Enrichment Map gene sets
Note: members projected from human orthologs

Genes (31):
Elk1 Orai1 Raf1 Nfatc4 Nfatc3 Nfatc1 Blnk Mapk3 Btk Mapk8 Lyn Prkca Nfatc2 Cd79b Map2k1 Plcg1 Jun Sos1 Rac1 Vav1 Hras Grb2 Shc1 Cd79a Fos
Ppp3ca Ppp3cc Ppp3cb Syk Prkcb Map3k1

Pathway: BCR Signaling Pathway
Identifier: PW070885
